# Breast_Park06_4genes_ABC_transports

Organism: Homo sapiens
Source: GeneSigDB
Tissue: Breast
Study organism: Human
Platform: affy_U133Plus2
Source paper: PMID 16752223, Table41

Table 4. ABC transporters selected as best classifiers at a significance threshold of 0.003 Table sorted by p value. *Parametric p-value by random variance t-test. ^aGeometric mean of intensities in the RD group. ^bGeometric mean of intensities in the pCR group. ?Fold difference of geometric means; RD

Genes (3):
ABCC5, ABCA12, ABCA1
